GO term: regulation of fat cell apoptotic process
Species: Homo sapiens
Database: Gene Ontology annotations
Description: Any process that modulates the frequency, rate or extent of fat cell apoptotic process.
Identifier: GO:1904649
Synonyms: regulation of adipocyte apoptotic process; regulation of adipose cell apoptotic process
Parent terms: is a regulation of apoptotic process
Regulates: regulates fat cell apoptotic process
Child terms with annotated genes: positive regulation of fat cell apoptotic process (1)
Aspect: biological process
Evidence codes: IEA electronic annotation; ISS sequence or structural similarity

Genes annotated directly (1):
- SPTLC1 (serine palmitoyltransferase long chain base subunit 1): involved in, ISS; IEA

Further genes annotated to more specific terms (1):
LEP
